Organism: Homo sapiens
Source: Harmonizome dataset TargetScan Predicted Conserved microRNA Targets
Set type: microRNA
Association: target gene-microRNA associations predicted using conserved miRNA seed sequences
Measurement: association by computational motif search

Genes (231):
MEIS2, PCBD2, HAUS2, ABCA1, MAP2K1, ST6GAL2, CNNM4, MOB3B, UNC5D, STK40, ZFHX3, LIN7A, MEPE, PUM2, RAD52, RASA3, SLC38A1, STAT5B, HMGB3, ZNF618, C1orf198, ZNF250, VEZF1, RBM15B, GAD2,
ADAMTS17, CYP7B1, PDZD7, TLR7, RAD51, DARS2, SLC14A1, PGRMC1, SUN2, TAB1, PPP1R7, GOLPH3, FAM161A, BACH2, BICRA, INTS2, JUN, B3GNT9, MAP4K3, AHCY, STXBP1, MYH9, SYNM, PRKAR2B, ZFPM2,
NTM, RELN, WTAP, BMP7, RABEP1, HNRNPU, LVRN, SPSB4, KDM6A, SNTB2, RUNX1T1, PDCD1LG2, TMEM65, IRX2, BCL11B, KPNA3, PPT1, ADAMTSL5, COL4A1, GPR61, ASB8, EOLA1, CHD6, WWOX, ILK,
ADD3, UTP14C, NPHS2, FBN1, USP9Y, CALCR, ADD1, RBMS2, TCF7L1, RBFOX3, RAB29, ZNG1F, FZD7, FAM13A, ERC1, PGAP1, PPP2R2C, DUSP16, FBRSL1, PAX6, VAPB, ANGPT2, USP15, CRCP, LMNTD1,
SH3BP5L, MID1, CNTD1, SPRY1, ZBTB7A, RWDD4, ELOC, EPN3, OTX1, NAMPT, TRPS1, NUDT12, CDK13, MIPOL1, RAB27B, EEA1, PLCL1, HOOK3, DDX5, TCF20, STRA13, MYCBP, ABHD10, PLAG1, KHSRP,
ADGRG4, FGD1, TMEM229B, STRN3, CAMK1D, TRIP11, KBTBD13, LCOR, JADE2, FLI1, PGP, NOTCH2, VHL, C1orf21, CPEB4, NUBPL, GMNC, JOSD1, NEUROG2, ZC3H14, CSNK1G1, CENPP, LYRM2, TET3, SHOX2,
ACACA, SRRM4, LMO4, ENPP6, TET2, WAC, GALNT10, MYT1L, PGPEP1, CBX5, POU2F2, SEMA6A, ETV6, ARHGAP36, JAG1, MBNL3, ZFHX4, PODN, NCOA3, COL4A4, PDE7B, ENTPD7, ADAMTS5, ATP2B2, PLPP3,
SPTLC2, PATJ, HMGA1, HLF, DCUN1D5, KRAS, GGACT, STRN, SOCS7, PALM2AKAP2, PRKAA2, ZNF609, NSD2, CCSER1, ZDHHC15, NREP, FBXL20, ZBTB40, DACT3, XPO4, ZBTB38, ZNF652, PKIA, RORA, USP9X,
RHOQ, NHLRC2, TFDP2, REPS2, ZBTB41, GRIK3, CREBZF, LANCL1, RASSF8, ZNF507, MXD1, TTC9, NPNT, LINC02898, C1GALT1, SHANK2, PTGR3, CUX1, WWC2, HIC2, ZFP91, SMARCA5, HNRNPA3, ANTXR2, CDON,
RNF8, EPHA7, KCNN3, XYLT1, ARPIN-AP3S2, AP3S2

Gene list: hsa-miR-758
microRNA 758. microRNAs (miRNAs) are short (20-24 nt) non-coding RNAs that are involved in post-transcriptional regulation of gene expression in multicellular organisms by affecting both the stability and translation of mRNAs. miRNAs are transcribed by RNA polymerase II as part of capped and polyadenylated primary transcripts (pri-miRNAs) that can be either protein-coding or non-coding. The primary transcript is cleaved by the Drosha ribonuclease III enzyme to produce an approximately 70-nt stem-loop precursor miRNA (pre-miRNA), which is further cleaved by the cytoplasmic Dicer ribonuclease to generate the mature miRNA and antisense miRNA star (miRNA*) products. The mature miRNA is incorporated into a RNA-induced silencing complex (RISC), which recognizes target mRNAs through imperfect base pairing with the miRNA and most commonly results in translational inhibition or destabilization of the target mRNA. The RefSeq represents the predicted microRNA stem-loop. [provided by RefSeq, Sep 2009] (NCBI Entrez Gene Database, 768212)
Link: http://www.targetscan.org/cgi-bin/targetscan/vert_70/targetscan.cgi?mirg=hsa-miR-758
